Set: Pain Perception
Species: Homo sapiens
Database: Harmonizome dataset HuGE Navigator Gene-Phenotype Associations
Set type: phenotype
Association: gene-phenotype associations by automated GWAS curation
Measurement: genetic association by text-mining

Genes (10):
DRD4, OPRM1, SLC6A4, SCN9A, TPH1, ABCB1, HTR1A, HTR2A, COMT, SLC6A2
